regulation of toll-like receptor signaling pathway
Xenopus laevis, Gene Ontology annotations

Any process that modulates the frequency, rate, or extent of toll-like receptor signaling pathway.

Identifier: GO:0034121
Synonyms: regulation of TLR signaling pathway; regulation of toll-like receptor signalling pathway
Parent terms: is a regulation of pattern recognition receptor signaling pathway
Regulates: regulates toll-like receptor signaling pathway
Child terms with annotated genes: negative regulation of toll-like receptor signaling pathway (4); regulation of MyD88-independent toll-like receptor signaling pathway (2)
Aspect: biological process
Evidence codes: IEA electronic annotation

Genes annotated directly: acts upstream of or within, IEA (4):
tasl.L, tasl.S, XB5776174.L, XB5776174.S

Further genes annotated to more specific terms (4):
sarm1.S, lgr4.S, otud4.S, sarm1.L
